NR2C1 (nuclear receptor subfamily 2 group C member 1)
Homo sapiens, ChEA3 tissue library, retina

Content: genes co-expressed with the factor in samples of this tissue

Co-expressed genes (300):
EFCAB7, GTF2I, DMTF1, ZNF84, PNISR, UBXN7, RCOR3, CNOT6, TRMT13, TIA1, SF3B1, SENP7, KMT5B, CCNT2, ZBTB26, CXXC4, SFPQ, C9orf72, CLK1, CCDC14, FNBP4, SLC25A36, NSD3, NAA16, CCT6A3P,
DCTN4, MLLT10, HNRNPH1, NREP, NKTR, SRSF10, ZBED5, C2CD5, MARCHF6, SLC25A27, ZNF117, HNRNPDL, AGAP4, CREB1, CGGBP1, MTERF2, ZFP62, SREK1, TTC14, EPC2, RSRC2, KIAA0408, WDR19, RNPC3, DACH1,
CREBZF, ANAPC4, OGA, LZTFL1, NR2C2, ZSCAN9, MASP2, SUPT20H, TNKS, GTF2IP1, GPM6A, MAPK8, SRSF11, MTF2, ZNF140, C2orf68, RP4-635E18.9, HECTD2, GLCCI1, ZNF22, POGZ, MAP3K7, RNF38, FNBP1L, TRIM24,
PURG, PDE7A, FAM76B, ZNF655, TRIM33, TRA2A, TSTD2, BCLAF1, PGAP1, RBM6, UBXN2B, SMARCAD1, EMSY, MATR3, TRIM71, FAM117B, BACH2, CDH12P2, ZSCAN26, ANKRD49, H3-3A, VASH2, PAN3, RBM5, SPIN1,
CBLB, SNAPC3, BHLHE22, FBXO11, CCDC39, CRACD, ADGRL2, PHC1, ZFYVE16, MSL2, TRIM52, ZKSCAN7, CCDC82, FUBP1, ING3, RAD21, DCP1A, AHSA2P, U2SURP, RP4-665N4.4, PPWD1, ATF7IP, WDR48, SOX4, CCNG2,
ZFP37, KLHL7, FAM184A, C14orf39, PPIEL, NWD2, EPC1, PRPF39, ZNF300, GOLGA6L9, TMEM218, C8orf44, ZKSCAN8, IQCB1, NEK3, YTHDC1, ANKRD10, HNRNPA3, SNRPGP10, OSGEPL1, AC024937.6, MTERF4, ZDHHC17, ZNF605, SETD5,
RP11-213G2.5, SUPT7L, ZIC5, DPY19L2, PCGF3, ZC3H11A, TOP2B, ZNF251, HNRNPK, NAALAD2, PTMA, ZNF454, CLK4, AC069257.6, PUM2, CCDC88A, CYP2C8, TFDP2, PRP4K, NSUN6, KLHL23, PTPRD, MARCKS, ZBTB10, WDR27,
GTF2IP4, SECISBP2, RP11-141C7.3, RBBP4, CCDC112, SESTD1, CPSF6, PTPRZ1, ARGLU1, SIRT1, USP42, DCAF8, ZNF189, SORCS1, EIF3EP1, TMTC2, DNALI1, MEIS1, DHX36, ERV3-1, INTS8, PCDHB15, ZBTB39, RBPJ, BICD1,
RP11-496H1.1, EIF4G2, PTPRO, UBR5, PHF10, CLEC4F, UHRF2, PMS1, HNRNPU, CASD1, TMTC4, RP3-403A15.5, ZNF10, RP11-168A11.4, PHF20L1, NCAM1, AADAT, KDM3A, ZNF662, ZC2HC1A, MPPED2, NBPF12, CELF2, PPP1R21, CIBAR1,
SOX2, MBTD1, RP11-295P9.13, PRKAR2B, MEX3A, LGR4, AGAP6, ZNF354A, DNAJC8P1, UBN2, KIDINS220, ZNF33B, IFT80, RGS17, EZH2, PHIP, LRRTM2, MON2, STOX2, MYEF2, CSRNP3, ZNF3, MARCHF8, KLF12, RBM33,
TMEM169, MOB3B, BEND7, TUBE1, ZNF781, RPL12P30, ZNF318, PBRM1, RAB2B, FUT9, RFX3, ZNF248, NRCAM, YAE1, GSK3B, ZNF608, FAM13B, MEAF6, POU3F2, RBM8A, RP11-488L18.6, SRRM4, MRPS31P5, ZNF195, USPL1,
UBE2D1, ZNF322, MED23, HP1BP3, NHLRC3, PRDM10, TIAL1, RP4-777O23.3, PAX6, PLEKHA8, EPM2AIP1, TARDBP, CNTRL, ZNF664, IL18BP, RBM48, CEP57, EIF4A2, SULT1C4, ZNF512, CCDC34, E2F5, ZMAT1, DHX9, LATS1
